# PMC5838208-12539 2018 285 MOESM2 ESM.xlsx-Body regions-At Least High Up Methylated Body Regions

Organism: Homo sapiens
Source: Enrichr library Rummagene signatures
Set type: gene sets mined from supplementary tables of open-access papers
Resource: https://rummagene.com/

Labelled up (22):
PRLHR, PFN3, FAM24A, ADGRL4, DDX43, GPR25, ZNF112, PCDHB7, FAM24B, KRTCAP3, REP15, GPR21, PCDHB6, PCDHB3, PSMA8, UCN, FAM217A, PCDHB10, URAD, TMPRSS12, PCDHB9, HTRA4

Study: PMC5838208
